Organism: Rattus norvegicus
Source: Gene Ontology annotations
Aspect: molecular function
Evidence codes: IPI physical interaction

Genes annotated directly (1):
- Grk2 (G protein-coupled receptor kinase 2): enables, IPI with Oprd1 PMID:28381559

GO term: delta-type opioid receptor binding
Binding to a delta-type opioid receptor.
Identifier: GO:0031850
Parent terms: is a opioid receptor binding
